Organism: Homo sapiens
Source: Harmonizome dataset GO Cellular Component Annotations 2025
Set type: cellular component
Association: gene-cellular component associations from curated gene annotations
Measurement: association by literature curation

Genes (5):
- APOLD1 (apolipoprotein L domain containing 1)
- CRACR2A (calcium release activated channel regulator 2A)
- ECE1 (endothelin converting enzyme 1)
- UNC13D (unc-13 homolog D)
- VWF (von Willebrand factor)

Set: Weibel-Palade body
A large, elongated, rod-shaped secretory granule characteristic of vascular endothelial cells that contain a number of structurally and functionally distinct proteins, of which the best characterized are von Willebrand factor (VWF) and P-selectin. Weibel-Palade bodies are formed from the trans-Golgi network in a process that depends on VWF, which is densely packed in a highly organized manner, and on coat proteins that remain associated with the granules. Upon cell stimulation, regulated exocytosis releases the contained proteins to the cell surface, where they act in the recruitment of platelets and leukocytes and in inflammatory and vasoactive responses. (Gene Ontology, GO_0033093)
Link: http://amigo.geneontology.org/amigo/term/GO:0033093
